Organism: Danio rerio
Source: Alliance of Genome Resources disease annotations
Evidence codes: IEA electronic annotation

Associated genes (1):
- setd2 (SET domain containing 2, histone lysine methyltransferase): implicated via orthology, IEA based on SETD2 (Hsa)

Disease: autosomal dominant intellectual developmental disorder 70
An autosomal dominant intellectual developmental disorder characterized by mild global developmental delay, moderately impaired intellectual disability with speech difficulties, and behavioral abnormalities that has material basis in a specific heterozygous missense mutation (R1740Q) in the SETD2 gene on chromosome 3p21.
Identifier: DOID:0061043
Synonyms: MRD70
Parent terms: is a autosomal dominant intellectual developmental disorder
